Set: Pons, sensory related
Species: Mus musculus
Database: Enrichr library Allen Brain Atlas
Set type: genes expressed above or below the brain average in a brain structure
Resource: http://www.brain-map.org/

Up-regulated or higher (301):
Scn3a, Csad, C6ORF120, Nup210l, Wee2, Ppl, Tspo2, Stk32a, Nek3, Apln, Lyzl4, Eps8l1, Ano7, Antxr2, Lgals1, CST9L, Gstm4, Gp2, Usp25, TPD52L3, Adamts2, Cast, Arl9, Cops9, Ubd,
Nsun3, Dcaf10, Frrs1, Alkbh4, Fgfr4, Pfkfb2, Tcf15, Tmem167, Lsm2, Fchsd2, Rpgrip1l, Reg3a, Amigo3, Ahnak, Atp8b1, Cd200r1, Calcb, Gdf2, Fermt3, Nup42, Hibch, UGT1A4, Polg2, Slc11a2, Hand1,
Ctse, Tsen15, S100a3, Mtap, Xaf1, Prmt3, Neurod1, Zcwpw2, Rilp, Ptpmt1, Kcnq4, Bcl7b, Carns1, Hoxb8, Trim68, Gsdme, Sdr9c7, Gpr84, Cst8, E2f2, Srpra, Thg1l, Faf1, Gcsh, Scamp1,
Pfdn4, KIAA1614, Tnni3, Lilrb4a, Lypd5, Ubr7, Adora3, Tyrp1, Gjb5, Awat2, Nudt7, Abhd16b, Renbp, Pard3b, Plcd4, C14ORF93, Hes6, Slc6a2, Cdv3, Ipo11, C6ORF141, Kcnk5, Ptger4, Sla2, Fnta,
Plpp4, Cnot6, ZNF454, Nr6a1, Upp2, Spp1, Peli3, Irak3, Cdk1, Pign, Maoa, Gsc, Il1rl1, Trex2, Cidea, Tmem150b, S100a13, Or4k2, Slc39a14, Sema7a, Adap2, Mfng, Dhtkd1, ZNF449, Upk1a,
Crygb, Spr, Vipr2, Pglyrp2, Siah3, Socs4, Pcolce2, Lck, Krtdap, Tmem207, Kcnj14, Tmem213, Mnat1, Klhl15, Fkbp11, Pip, Pmp22, Samd3, Tnfrsf13b, Rbak, Lrig3, Sarm1, Clec4a2, Slc18a3, G6pc2,
Mrap2, Phospho1, Surf2, Ctnnal1, Pkn3, Pappa, Snx8, Esyt1, Rnaseh2a, Trim36, Gata3, Pthlh, Ptger2, Etaa1, Rnf183, Fstl1, Il12rb2, Mlana, Fbxo40, Ccdc77, Fgd4, Scrt1, Mto1, Cgrrf1, Adsl,
Orc5, Hccs, Tsfm, Scrt2, Nfe2l3, Itgb1bp2, Nox4, Irx4, Zmat1, Mab21l1, Lrp2bp, Slc19a2, Sv2c, Gcgr, Icam4, C5ORF28, C2cd3, Capn2, Spdef, Arhgap22, Itga3, Rab38, Glra4, Gng13, Lmod2,
Adamtsl5, Mthfd1l, Hspb8, Ufd1, Wnt10b, Oprd1, Pcp2, Vsx1, Hspb2, Ggh, Pgr, Surf6, Il12a, Prdx1, Acoxl, Tnfrsf1a, Otop2, Zmym1, Cyth4, Xpnpep2, Bpifc, Terf2ip, Wdr59, Gdap2, Or51i1,
Stk24, Iqcf5, Itga8, Crygn, Spata16, Colec10, Rhobtb1, Zcchc4, Slc45a3, Exph5, Marveld3, Isl2, Cited1, Nhlrc3, Glra1, Adamts14, Nr2f6, Il4ra, Klk10, CCT8L2, Ldlrad3, Anxa9, Parp12, Prap1, Trdn,
REG1B, S100a1, Cd177, Apoh, Aqp2, Hsd17b2, C2ORF49, C3ORF14, Casp14, Evi2a, Oas2, Taf3, P2ry2, Hsd3b2, Spsb2, Prr5l, S100b, CSHL1, Gjb1, Phtf1, Txk, Tfpi2, Dnai7, Ubqlnl, Pdgfd,
Atpsckmt, Erich1, Fen1, Tuft1, Top1mt, Samd4, Mms22l, Gsta3, Cdx4, Pcdhgb5, Gpr82, Samd11, Rhbdd3, Phox2b, Nhej1, Gjd3, Jmy, Ildr1, Col14a1, Opn1sw, Slc10a4, Kank4, Cep290, Txnip, Clec11a,
Pvalb

Down-regulated or lower (300):
Plaur Dctn4 Pja2 Alkbh8 Fjx1 Rpap3 Zbtb2 Ankrd46 Lmod3 Cdk5rap1 Armc10 Chchd3 Smpd3 Polq Gpr142 Socs3 Ip6k2 Ppp1r1a Syngap1 Ppp1r16a Tent2 Sec16a Zfp428 Tet2 Ssr4
Prrc2b Pcdha5 Ankrd39 Igsf8 Slc25a44 Cntnap3 Ajap1 Fubp3 Lrrc8d Spcs2 Nin Cxadr Grm7 Brip1 Htatip2 Kat8 Nos3 Snapc2 Stx5a Flrt1 Slc22a23 Lin7c Nedd8 Ros1 Mmp16
Htatsf1 Ark2c Kank1 Zmynd8 Ppp1r11 C9ORF142 Cpa5 Ramp2 ZNF3 Foxg1 Smad5 Hey1 Wipf2 Lgals12 Zfp628 Esyt2 Arl6ip5 Utp15 Cdh11 Fads2 Tmem54 Psma1 Zw10 Asnsd1 Srsf2
Nprl3 Nbea Ldb1 Aldh3b1 Srek1 Il1rapl1 Ppp6c Chac1 Arx Man2b2 Tfap2d Clint1 Rpl30 Clpx Prr14 Taar5 Slitrk3 Pdzd11 Mier2 Ttc14 Ccdc138 Mtch1 Ubl4a Lhx9 Rflnb
Acap2 Spock3 Aknad1 Thrb Rbbp9 Sgsm2 Prkce Ccdc117 Tpm3 Abhd14a Hspa2 Ppp1r9a Pamr1 Cd300lg Epha6 ZNF25 Rprd1a Med10 Lrfn5 H2ac15 Trmt1 Osbpl3 Ahctf1 Zfand3 Agap2
Gabra4 T Gabpa Fer Rnf114 ZNF799 Rpn2 Zfp207 Cadm2 Ripk3 Numbl Trim11 Exoc7 P2ry1 Trub2 LOC102288414 Grb2 Npas2 Rbfox2 Klhl34 Crhr2 Ppp1r2 Pex11a Ptpn5 Rnf186
Myo1b Fam117b Sgcz Copz1 Cert1 Cryzl1 Lama4 Abhd12b Ankrd34a Ncoa3 Mixl1 Fbxl16 Lrrc15 C19ORF44 Ptp4a3 Fgf14 Mapk1ip1l Bub3 Ptk2b Cpsf1 Taf6 Setx Eef1b2 Qrich1 Snrpd2
Cyc1 Rest Cpsf6 Neurl4 Cnot6l Camk2b Rbm15 Zfp64 Mindy1 Ube2z Cpne8 Smarcc2 Nrarp Qpctl Cnot8 Cpsf7 Zfr2 Lingo2 Lmtk3 Mdm4 Xcl1 Osbpl8 Mta1 Tnr Pdzrn4
Bsx Lypd3 Spata24 Trip13 Celf3 Capsl Grik5 Camk2a Krt17 Tmem109 Cnot10 Ccnd1 Sbf2 Gucy1b1 Prox1 Fmnl3 Fam124a Exoc3 Plekhm3 Wdr74 Prpf18 Rbm14 Aldh1b1 Pnma2 Prpf38b
Zbtb7b Sh3rf1 Cdh10 Cish Foxj2 Net1 Nectin2 Ngrn Gnl3l Dpy19l1 Hdgfl2 Xbp1 Dedd Evc SLCO6A1 Morn1 Cul4b Ap1g1 Cacnb3 Clu Top2b Gorasp2 Crmp1 Pcdh8 Pcdha11
Pou5f2 Rnf215 Tmem38a Txn2 Bbx Ap3b1 Sltm Hnrnpc Nt5dc3 Cyyr1 Cnpy4 Arl4a Fam167a Tlr9 Cort Synpo Ppp1r15b Adam11 Eif2s1 Zeb1 Zfp579 Cwc22 Fbxl19 Khsrp Lin9
Urm1 Utp18 Nlgn2 Rcvrn Abl2 Ostm1 Hspa13 Psme3ip1 Bex4 Nlgn3 Sez6l Atf5 Stx11 Spen C2ORF44 Dph3 Trub1 Ralgapb Ankrd52 Chrm1 Rab11fip3 Rdh10 Zfp512b Slpi Grip1
